cellular response to fluid shear stress
Rattus norvegicus, Gene Ontology annotations

Any process that results in a change in state or activity of a cell (in terms of movement, secretion, enzyme production, gene expression, etc.) as a result of a fluid shear stress stimulus. Fluid shear stress is the force acting on an object in a system where the fluid is moving across a solid surface.

Identifier: GO:0071498
Parent terms: is a cellular response to stress; is a response to fluid shear stress
Child terms with annotated genes: cellular response to laminar fluid shear stress (6); vascular endothelial cell response to fluid shear stress (3)
Aspect: biological process
Evidence codes: IEA electronic annotation; IEP expression pattern; ISO sequence orthology; ISS sequence or structural similarity

Genes annotated directly (15):
- Ca2 (carbonic anhydrase 2): involved in, IEP PMID:16777439
- Has2 (hyaluronan synthase 2): involved in, IEA; ISO
- Hdac3 (histone deacetylase 3): involved in, ISS; ISO
- Hdac5 (histone deacetylase 5): involved in, ISO
- Klf2 (KLF transcription factor 2): involved in, IEA; ISO
- Mef2c (myocyte enhancer factor 2C): involved in, ISS; ISO
- Mmp1 (matrix metallopeptidase 1): involved in, IEP PMID:19880665
- Mmp13 (matrix metallopeptidase 13): involved in, IEP PMID:21246051
- Mmp2 (matrix metallopeptidase 2): involved in, IEP PMID:21637818
- Mtss1 (MTSS I-BAR domain containing 1): involved in, ISO
- Nfe2l2 (NFE2 like bZIP transcription factor 2): involved in, ISS; IEA; ISO
- Plau (plasminogen activator, urokinase): involved in, IEP PMID:19166201
- Plec (plectin): involved in, ISO
- Tfpi2 (tissue factor pathway inhibitor 2): involved in, IEP PMID:20537494
- Xbp1 (X-box binding protein 1): involved in, ISS; ISO

Genes annotated directly: acts upstream of or within, ISO (4):
Ptgs2, Ptk2b, Spp1, Src

Further genes annotated to more specific terms (6):
Klf4, Ass1, Mir92a2, Socs5, Mir92a1, Mapk7
